Phenotype: flocculation: normal
Species: Saccharomyces cerevisiae S288C
Database: Saccharomyces Genome Database phenotype annotations
Description: Adhesion and aggregation of cells in liquid culture to produce clumps of cells.

Genes whose perturbation gives this phenotype (1):
- SFL1 (Sfl1p): unspecified, heterozygous diploid PMID:2697640
